Organism: Homo sapiens
Source: Gene Ontology annotations
Aspect: molecular function
Evidence codes: IBA biological aspect of ancestor; IDA direct assay; IEA electronic annotation; IPI physical interaction; TAS traceable author statement

Genes annotated directly (11):
- ACVR1: enables, IDA PMID:8242742; IEA
- ACVR1B: contributes to, IDA PMID:12665502 | enables, IEA
- ACVR2A: contributes to, IPI with INHBA PMID:9032295 | enables, IEA
- ACVR2B: enables, IBA; IEA
- ACVRL1: enables, IDA PMID:8242742; IEA
- ENG (endoglin): enables, TAS PMID:11382917
- FST (follistatin): enables, IPI with INHBA PMID:12697670; IPI with INHBB PMID:12697670; IBA
- FSTL3 (follistatin like 3): enables, IPI with INHBA PMID:12697670; IPI with INHBB PMID:12697670; IBA; IEA
- TGFBR1 (transforming growth factor beta receptor 1): enables, IBA
- TGFBR2 (transforming growth factor beta receptor 2): enables, IBA
- TGFBR3 (transforming growth factor beta receptor 3): enables, IEA

GO term: activin binding
Binding to activin, a dimer of inhibin-beta subunits.
Identifier: GO:0048185
Parent terms: is a protein-containing complex binding
